Gene set: Thoracic thymus_CT1_memory B cell
Species: Homo sapiens
Database: Harmonizome dataset HuBMAP ASCT+B Annotations
Link: http://purl.obolibrary.org/obo/CL_0000970
Set type: cell type
Association: gene-cell type associations from curated genetic association studies
Measurement: association by various assays and literature curation

Genes (12):
GPR183, HLA-DQA1, BANK1, LY86, CD19, CRIP1, MS4A1, HLA-DRA, CD27, KRT20, TNFRSF13B, ADAM28
